Organism: Homo sapiens
Source: Harmonizome dataset Pathway Commons Protein-Protein Interactions
Set type: interacting protein
Association: protein-protein associations from low-throughput or high-throughput protein-protein interaction data
Measurement: association by data aggregation

Genes (903):
AAK1, AARS1, ABCD3, ABCF1, ABL1, ABL2, ACACA, ACAD11, ACLY, ACOT13, ACOT8, ACOX1, ACOX3, ACTB, ACTBL2, ACTL6A, ACTN4, ACTR3, ACVR1, ACVR1B, ACVR2B, ADAM28, ADCK1, ADK, AFDN,
AFF4, AGRN, AHNAK, AHRR, AIMP1, AIMP2, AKR1C1, ALB, ALDH1B1, ALDH3A2, ALDOA, ALK, ALPK3, ALYREF, ANAPC5, ANAPC7, ANP32A, ANP32B, ANXA1, ANXA2, AP1B1, AP2A1, AP2A2, AP2B1, AP2M1,
AP2S1, APOB, APOBEC3C, ARAF, ARF6, ARFGEF2, ARG1, ARHGEF1, ARL2, ARPC3, ARPC4, ASAH1, ATAD3B, ATF2, ATP2A2, ATP5F1A, ATP5F1B, ATP5F1C, ATP6V1B2, AURKA, AURKB, AXL, AZI2, BAG2, BAG6,
BCAP31, BCR, BMPR1A, BRAF, BRD3, BRD4, BROX, BTK, BZW2, C1QBP, C2CD5, CACYBP, CAD, CALCOCO2, CALR, CAMK1D, CAMK2A, CAMK2B, CAMK2D, CAMK2G, CAMKK2, CAND1, CAP1, CAPRIN1, CAPZA1,
CAPZB, CAT, CAVIN1, CBL, CBLB, CBX3, CCNH, CCNT1, CCT2, CCT3, CCT4, CCT5, CCT6A, CCT7, CDC42BPA, CDC5L, CDK1, CDK12, CDK13, CDK2, CDK3, CDK5, CDK7, CDK9, CELF2,
CFL1, CHLSN, CHMP2A, CKAP4, CKAP5, CLIC2, CLIC5, CLK1, CLNS1A, CLTB, CLTC, CNN2, CNOT1, COL8A1, COMT, COPA, COPB1, COPB2, COPE, COQ8A, CORO1B, CORO1C, CPNE1, CPSF6, CPSF7,
CRK, CSE1L, CSK, CSNK1A1, CSNK1D, CSNK1E, CSNK1G3, CSNK2A1, CSNK2A2, CSNK2B, DAB2, DARS1, DCD, DCK, DCTPP1, DDB1, DDOST, DDR1, DDX1, DDX18, DDX20, DDX21, DDX47, DDX5, DDX6,
DHX15, DHX30, DHX9, DIAPH1, DIMT1, DLAT, DLD, DLST, DNAJB1, DNAJC10, DNAJC13, DOK1, DOK2, DSC1, DSG1, DSP, DST, DYNC1H1, DYNC1I2, DYNC1LI1, DYNC1LI2, DYNLL1, DYRK1A, ECPAS, EEA1,
EEF1B2, EEF1D, EEF1G, EEF2, EFTUD2, EGFR, EIF2AK1, EIF2AK4, EIF2S3, EIF3A, EIF3B, EIF3C, EIF3D, EIF3E, EIF3F, EIF3G, EIF3H, EIF3I, EIF3J, EIF3K, EIF3L, EIF4A1, EIF4G1, EIF4H, EIF5,
EIF5B, ELAVL1, EMG1, ENO1, EPB41, EPHA2, EPHA7, EPHB1, EPHB2, EPHB4, EPN1, EPPK1, EPRS1, EPS15, ERLIN2, ESYT1, ESYT2, EWSR1, EXOSC10, EZR, FAM120A, FARSB, FASN, FAU, FBXO22,
FCHO2, FDFT1, FEN1, FER, FERMT3, FGFR1, FLG2, FLII, FLNA, FLNB, FLOT1, FLOT2, FN1, FRYL, FSCN1, FUS, FYN, G3BP1, G6PD, GAK, GALE, GANAB, GAPDH, GAPVD1, GAR1,
GART, GCN1, GDI2, GEMIN4, GEMIN5, GFPT1, GLRX3, GLUD1, GMPS, GNAI3, GNL3, GOLGA2, GOLGB1, GPRC5A, GRAMD1A, GRB2, GRWD1, GSK3A, GSK3B, GSN, GSTK1, GSTO1, GTF2I, GTPBP4, GYS1,
H1-1, H1-5, H2AC1, H2AZ2, H2BC11, H2BC12L, H4C6, HACD3, HADHA, HCK, HDAC1, HDAC6, HEBP1, HIPK1, HMGA1, HMGB1, HMGB2, HNF1A, HNF4A, HNRNPA1, HNRNPA2B1, HNRNPA3, HNRNPAB, HNRNPC, HNRNPD,
HNRNPDL, HNRNPF, HNRNPH1, HNRNPH2, HNRNPK, HNRNPL, HNRNPM, HNRNPR, HNRNPU, HNRNPUL1, HNRNPUL2, HRNR, HSD17B4, HSP90AA1, HSP90AB1, HSP90B1, HSPA1B, HSPA4, HSPA5, HSPA8, HSPA9, HSPB1, HSPD1, HSPG2, HSPH1,
HTATSF1, IARS1, IDI1, IDS, IGF1R, IGF2BP1, IGF2BP3, IGF2R, IKBKE, ILF2, ILF3, ILK, IMPDH2, INPPL1, INSR, IPO4, IPO5, IPO7, IQGAP1, IRAK1, ITGA4, ITGA5, ITGAV, ITGB1, ITGB4,
JAK1, JAK2, JUP, KANK2, KARS1, KDM5B, KIDINS220, KIT, KLB, KPNA2, KPNB1, KRT1, KRT10, KRT13, KRT14, KRT15, KRT16, KRT17, KRT18, KRT19, KRT2, KRT31, KRT33A, KRT36, KRT4,
KRT5, KRT6A, KRT6B, KRT7, KRT73, KRT77, KRT78, KRT8, KRT80, KRT9, KTN1, LAMB2, LARP1, LARP4B, LARS1, LASP1, LCP1, LDHA, LDHB, LGALS1, LGALS3BP, LIMA1, LIMK1, LIMK2, LMNA,
LRBA, LRRC59, LSM12, LSM14A, LYN, LYZ, MACF1, MAP1B, MAP2K1, MAP2K2, MAP3K1, MAP3K11, MAP3K2, MAP3K3, MAP3K4, MAP4, MAP4K2, MAP4K3, MAP4K5, MAPK1, MAPK14, MAPK3, MAPK6, MAPK8, MAPK9,
MAPRE1, MARK1, MARK2, MARK3, MARK4, MARS1, MATR3, MBP, MCCC2, MCM2, MCM3, MCM6, MDH2, MDN1, MELK, MERTK, MET, MLEC, MLLT1, MNAT1, MPP1, MRE11, MRPL13, MRPS23, MRPS28,
MRPS34, MRPS6, MRTO4, MSH6, MSN, MST1R, MTOR, MTREX, MVP, MYBBP1A, MYH10, MYH9, MYL12B, MYL4, MYL6, NAA15, NACA, NAP1L1, NAPA, NAPG, NARS1, NAT10, NCBP1, NCK2, NDUFA2,
NDUFA5, NDUFA9, NDUFS3, NDUFV2, NECAP2, NEK11, NEK9, NHP2, NIP7, NLK, NONO, NOP2, NOP58, NPM1, NQO2, NSUN2, NTRK1, NUAK1, NUCLEOLIN, NUMA1, NUP155, NUP205, NUP210, OLA1, PA2G4,
PABPC1, PABPC4, PAFAH1B2, PAICS, PAK4, PCNA, PDAP1, PDCD10, PDCD5, PDE4A, PDHA1, PDHB, PDIA4, PDIA6, PDLIM5, PDPK1, PELP1, PFKL, PFKP, PGAM5, PGK1, PHB1, PHGDH, PHKG2, PI4KA,
PICALM, PIGK, PIK3R1, PIK3R2, PIM1, PIP4K2C, PKM, PKMYT1, PKN1, PKN2, PKN3, PLEC, PLK4, POLR1A, POLR1C, POLR2C, PPIA, PPID, PPL, PPP1CA, PPP2CA, PPP2R1A, PRDX1, PRDX3, PRDX6,
PRKAA1, PRKAA2, PRKAB1, PRKAB2, PRKACA, PRKAG1, PRKAG2, PRKCA, PRKCB, PRKCD, PRKCQ, PRKCSH, PRKD2, PRKDC, PRMT1, PRMT5, PRPF19, PRPF4, PRPF6, PRPF8, PRPS2, PSMA2, PSMA4, PSMA5, PSMA6,
PSMA7, PSMB1, PSMB2, PSMB3, PSMB4, PSMB5, PSMC1, PSMC2, PSMC3, PSMC4, PSMC5, PSMC6, PSMD1, PSMD11, PSMD12, PSMD13, PSMD2, PSMD3, PSMD4, PSMG1, PSMG2, PTBP1, PTGES3, PTK2, PTK2B,
PTPN18, PUF60, QARS, QKI, RAB10, RAB11B, RAB35, RAB5C, RAB7A, RAC1, RACK1, RAD50, RAE1, RALY, RAN, RANBP2, RANGAP1, RAP1B, RAP2B, RARS1, RBBP4, RBBP7, RBM12, RBMX, RCC1,
RCC2, REPS1, RIPK2, RNH1, RPA1, RPA2, RPL10, RPL10A, RPL11, RPL12, RPL13, RPL13A, RPL14, RPL15, RPL17, RPL18, RPL18A, RPL19, RPL21, RPL22, RPL23, RPL23A, RPL24, RPL27, RPL27A,
RPL28, RPL29, RPL3, RPL30, RPL31, RPL35, RPL35A, RPL36, RPL37A, RPL4, RPL5, RPL6, RPL7, RPL7A, RPL8, RPLP0, RPLP1, RPLP2, RPN1, RPN2, RPS10, RPS11, RPS12, RPS13, RPS14,
RPS15, RPS15A, RPS16, RPS18, RPS19, RPS2, RPS20, RPS21, RPS23, RPS24, RPS25, RPS26, RPS27, RPS28, RPS29, RPS3, RPS3A, RPS4X, RPS5, RPS6, RPS6KA1, RPS6KA2, RPS6KA3, RPS6KA4, RPS6KA6,
RPS7, RPS8, RPS9, RPSA, RRBP1, RSU1, RTCB, RTRAF, RUVBL1, RUVBL2, S100A8, S100A9, SACK1A, SACK1H, SAR1A, SCRIB, SEC16A, SEC22B, SEC23B, SEC24C, SEC61B, SEPTIN2, SEPTIN9, SERBP1, SERPINB12,
SET, SF1, SF3A1, SF3A3, SF3B1, SF3B2, SF3B3, SF3B4, SFPQ, SGPL1, SHC1, SIK2, SIK3, SIPA1, SLC25A1, SLC3A2, SLK, SMAP2, SMARCA4, SMC2, SMC4, SMCHD1, SNAP23, SND1, SNRNP200,
SNRNP40, SNRNP70, SNRPA, SNRPA1, SNRPB, SNRPB2, SNRPD2, SNRPD3, SNRPE, SNU13, SPEG, SPR, SPTAN1, SPTBN1, SQSTM1, SRC, SRI, SRP14, SRP9, SRPK1, SRRM2, SRSF1, SRSF3, SRSF9, SSB,
SSBP1, ST13, STAU1, STIP1, STK10, STK16, STK3, STK33, STK4, STOM, STON2, STRAP, STX4, STXBP3, SUB1, SUPT5H, SURF4, SYK, SYNCRIP, TANK, TAOK1, TAOK3, TARS1, TBK1, TBKBP1,
TCP1, TEC, TERF1, TERF2, TESK2, TFAM, TFG, TFRC, TGFBR1, TGM2, TGM3, THOC2, TK1, TKT, TLN1, TMED10, TMED2, TMED9, TMEM94, TMX1, TNFRSF14, TNIK, TNK1, TNK2, TNPO1,
TP53BP1, TPM3, TPR, TRAF2, TRAP1, TRIM28, TTC9C, TTLL12, TTN, TUBA1B, TUBA1C, TUBA4A, TUBB, TUBB3, TUBB4B, TUBB6, TYK2, U2AF1, UBA52, UBASH3B, UBE2L3, UBE2M, UBE2N, ULK3, UPF1,
USP15, USP39, UTRN, VAPA, VASP, VCL, VCP, VPS26A, VPS28, VPS35, WEE1, XPO1, XRCC5, XRCC6, XRN2, YBEY, YBX1, YES1, YTHDF2, YWHAB, YWHAE, YWHAG, YWHAH, YWHAQ, YWHAZ,
ZNF326, ZW10, ZYX

Set: BMP2K
BMP2 inducible kinase. This gene is the human homolog of mouse BMP-2-inducible kinase. Bone morphogenic proteins (BMPs) play a key role in skeletal development and patterning. Expression of the mouse gene is increased during BMP-2 induced differentiation and the gene product is a putative serine/threonine protein kinase containing a nuclear localization signal. Therefore, the protein encoded by this human homolog is thought to be a protein kinase with a putative regulatory role in attenuating the program of osteoblast differentiation. Two transcript variants encoding different isoforms have been found for this gene. [provided by RefSeq, Jul 2008] (NCBI Entrez Gene Database, 55589)
Link: http://www.ncbi.nlm.nih.gov/gene/55589
